# neuromuscular synaptic transmission

Organism: Bos taurus
Source: Gene Ontology annotations
Aspect: biological process
Evidence codes: IBA biological aspect of ancestor; IEA electronic annotation; ISS sequence or structural similarity

The process of synaptic transmission from a neuron to a muscle, across a synapse.

Genes annotated directly (4):
- CHRNB1 (cholinergic receptor nicotinic beta 1 subunit): involved in, ISS
- RAB3A (RAB3A, member RAS oncogene family): involved in, ISS
- STAC3 (SH3 and cysteine rich domain 3): involved in, IEA
- VPS54 (VPS54 subunit of GARP complex): involved in, IEA

Genes annotated directly: involved in, IBA (7):
- CHRNA6 (cholinergic receptor nicotinic alpha 6 subunit)
- CHRNB3 (cholinergic receptor nicotinic beta 3 subunit)
- CHRNA2 (cholinergic receptor nicotinic alpha 2 subunit)
- CHRNA1 (cholinergic receptor nicotinic alpha 1 subunit)
- CHRNA4 (cholinergic receptor nicotinic alpha 4 subunit)
- CHRNA3 (cholinergic receptor nicotinic alpha 3 subunit)
- CHRNA5 (cholinergic receptor nicotinic alpha 5 subunit)

Further genes annotated to more specific terms (1):
CHRNB4

Identifier: GO:0007274
Parent terms: is a chemical synaptic transmission
Child terms with annotated genes: synaptic transmission involved in micturition (2)
